CENPT (centromere protein T)
Homo sapiens, ChEA3, Enrichr query co-occurrence library

Content: the 300 genes that most often appear with the factor in gene lists submitted for enrichment analysis

Co-occurring genes (297):
AURKB, LRIG1, BHLHE40, FANCA, KIF22, MCM5, PLK1, TACC3, CDC20, PRC1, HOOK2, TOP2A, MCM3, NCOA3, CHTF18, CCNA2, POLR1B, MCM7, BIRC5, UHRF1, RRM2, CDK1, EGR1, POLE, ESPL1,
BUB1B, PXDN, MKI67, KIF11, CDCA8, CENPF, RACGAP1, CCNB1, TK1, KIF2C, TPX2, CDT1, UBE2C, KIF23, CDKN1A, PKN1, ANLN, NCAPH, PBK, CDCA3, MCM6, LGALS1, CDCA5, AURKA, NCAPD2,
PDPK1, PDLIM7, LMNB1, MAD2L1, PKMYT1, TUBB6, CCND1, PKM, CCNB2, TUBB2A, BUB1, FOS, H2AX, CDC45, DDR2, ECT2, CENPE, MRPS12, MYBL2, TNFRSF12A, CKAP2, NDC80, SPAG5, CDC6, KIF20A,
LMNA, CHEK2, ASF1B, POLR1G, INCENP, NUF2, KNTC1, CDCA2, PRKCSH, GTSE1, MCM4, JUN, CENPM, MELK, STMN1, NUSAP1, CENPA, FOXM1, HMGB2, FSCN1, ANXA2, DDIT4, CCNF, CEP55, SLC7A5,
HMMR, CDCA7, HOOK1, PRNP, SRMS, HMOX1, DNMT1, POLD1, SHCBP1, MYC, NCAPG, TIMP1, HELLS, MLF2, DLGAP5, KIFC1, MARCKSL1, NAPSA, ACTN1, ID1, ASPM, DTL, TRAF3, CENPN, KIF4A,
TXNIP, PITRM1, JUNB, FEN1, GDF15, CSTB, SMIM29, EPRS1, IQGAP3, DNPEP, TTK, CHAF1B, KIF20B, SPDL1, DDOST, SLC75A1, ACTB, KIF18B, CD44, RHOC, SPC25, SLC2A1, LY6E, CDKN3, ABCB1,
RAD51, KNL1, CDC25B, ID3, TYMS, SOAT2, IER3, CHAF1A, TINAGL1, PIMREG, CELSR1, ZYX, SLC25A21, THBS1, KPNA2, EZH2, HMGA1, CXCL10, MRPS7, HSPB1, DPYSL2, PSAT1, CCN2, CXXC1, SPC24,
ZWILCH, FAM111A, NEK2, MRTFA, TRIM28, CKAP2L, PCNA, PSRC1, RRM1, VIM, FXYD5, TGFBI, SERPINH1, SGK1, TRIP13, PLK4, CLSPN, FIGNL1, CENPI, DUSP12, TAGLN2, EXO1, TUBB4B, S100A10, RCC1,
ZNF692, NT5DC2, TUBA1B, FN1, COLEC11, CD9, EMP3, DDX39A, CKS2, ATAD2, DUSP6, SRCAP, ITM2C, GINS2, MRPL41, HJURP, NOP56, DLEC1, FLNA, SACK1D, SMC2, SERPINB8, CORO1A, TIMELESS, PGF,
LGALS3, COL1A1, UPP1, MICAL1, FLNB, PCDHB16, JPT1, CKB, AAAS, TFRC, AHNAK, COL18A1, TUBA1A, POLR2D, MCM10, GINS1, RAD51AP1, SNRNP70, FBXO5, H1-2, MTHFD2, POLE2, ENC1, DSN1, TCIRG1,
ATF3, E2F8, COTL1, BRCA1, PTP4A3, CCNE1, SHMT2, PTTG1, RANGAP1, CCN1, IFITM3, GMNN, S100A4, HYAL1, PHLDA1, CKS1B, ASNS, LENG8, KIF15, BTG2, MIS18BP1, PLAUR, TROAP, TCF19, TGM2,
BAX, MT2A, DBN1, PLEC, CDC25C, SERPINE2, PRIM1, S100A6, COL4A1, NCAPG2, CFL1, EMP1, CDC7, SRSF7, UBE2T, E2F1, ENO1, KHSRP, CAPG, NUTF2, APRT, TUBB2B
